Organism: Homo sapiens
Source: ChIP-Atlas target genes
Method: ChIP-seq peaks within 1 kb of the transcription start site, averaged over public experiments; at most 1,000 genes are listed

Genes ranked by mean peak score (23):
- MTRNR2L2 (MT-RNR2 like 2 (pseudogene))
- MTRNR2L8 (MT-RNR2 like 8 (pseudogene))
- NPAS4 (neuronal PAS domain protein 4)
- HTR5A (5-hydroxytryptamine receptor 5A)
- ATL3 (atlastin GTPase 3)
- IQSEC3 (IQ motif and Sec7 domain ArfGEF 3)
- GAGE2C (G antigen 2C)
- GAGE2B (G antigen 2B)
- GAGE2A (G antigen 2A)
- XKR7 (XK related 7)
- HPCA (hippocalcin)
- CEP295 (centrosomal protein 295)
- ENOSF1 (enolase superfamily member 1)
- SPATC1L (spermatogenesis and centriole associated 1 like)
- NUP214 (nucleoporin 214)
- PRAME (PRAME nuclear receptor transcriptional regulator)
- AIP (AHR interacting HSP90 co-chaperone)
- MED15 (mediator complex subunit 15)
- AGBL3 (AGBL carboxypeptidase 3)
- UBN2 (ubinuclein 2)
- CREB3L2 (cAMP responsive element binding protein 3 like 2)
- HEMK2 (HemK methyltransferase 2, ETF1 glutamine and histone H4 lysine)
- H4C11 (H4 clustered histone 11)

Factor: PURB (purine rich element binding protein B)
